microRNA set: GO0045602 negative regulation of endothelial cell differentiation
Species: Mus musculus
Database: miEAA, miRWalk GO mature

microRNAs (9):
mmu-let-7b-5p, mmu-miR-122-5p, mmu-miR-150-5p, mmu-miR-15a-5p, mmu-miR-297a-5p, mmu-miR-301b-3p, mmu-miR-340-5p, mmu-miR-425-5p, mmu-miR-541-5p
